Factor: ZBTB33 (zinc finger and BTB domain containing 33) (part 3 of 6)
Species: Homo sapiens
Database: GTRD 20.06
Method: at least one ChIP-seq meta-cluster of the factor in the promoter, -1000 to +100 bp from the transcription start site

Bound genes, continued:
S100PBP, KHDC1, NUP214, ARMCX5, ENSG00000228612, RPS12P12, CIART, TSC22D1-AS1, LSM6, ELP5, HIC1, ENSG00000229703, TMEM179B, ENSG00000213160, B4GALT2, EEF1DP8, RNU1-58P, BLM, FSIP1, SUMO4, SH3BP5L, RBMS3-AS3, MIR378F, ZDHHC1P1, SETMAR,
VPS13D, TAF4B, PHF24, FAM89A, RAB1B, NPM1, MCEE, ENSG00000265257, MKLN1-AS, ZYG11B, RNU6-2, ENSG00000268230, SS18L2, IVD, UBE2D1, ENSG00000232228, PIK3R1, SSR4P1, LOC124900322, ENSG00000260282, CRBN, FAM107B, SESN3, AC011005.4, AC015802.4,
METTL21A, GACAT1, ADAMTS6, PRR35, ENSG00000235663, TSNAX, ELANE, ENSG00000257921, RBM4, ZNF461, ENSG00000219881, ENSG00000272994, NOC3L, ENSG00000253633, SYCP3, CEP135, RNU5F-1, LINC01929, LOC124902453, ENSG00000250705, TMEM14B-DT, DNAJC27-AS1, ABCA2, ENSG00000258038, FOXJ3,
ENSG00000261439, LINC00941, RN7SKP210, MYL12B, USP12, DHPS, PLOD1, PCBP2, AXIN1, AC093732.1, RNF212, EPN1, SLC7A6, OPHN1, AGFG1, ENSG00000237945, NAIF1, PHYH, PTPRG, PAQR4, AMZ2, NLGN2, NEURL4, AP001972.4, CCT5,
GPS2, ARVCF, ENSG00000249262, MAPK7, AC245100.6, CFAP298-TCP10L, NGDN, RPL19, RNU6-1004P, MAP3K9, ZNF502, PPP2R5B, BTNL12P, LINC02614, FAM174C, POLR2J3-UPK3BL2, ARMC5, GGCTP1, SMG9, ABHD16A, RPS23P10, RSPO4, TEDC1, ENSG00000258082, DTX4,
GADD45A, OSCP1, ENSG00000267082, PHTF2, AFF4-DT, TUBGCP6, STIMATE-MUSTN1, ENSG00000271918, PHF19, ZBTB42, FZD3, ARHGAP29, EIF4G2, RBM33-DT, ZNF211, CSF2RB, SOX10, AC005962.1, KIF27, APOBR, ACSL5, ENSG00000267477, FAM66B, ANGPTL2, DIABLO,
ATP6V0D1-DT, TMBIM1, RPL23, AC008440.3, TRAPPC5, ENSG00000245281, CYB561D2, AP001267.1, PSMD7-DT, R3HDM1, COX19, ENTPD3-AS1, TIMM9, ZNF444, RIOX2, TNFSF14, RNF6, HSPA2, SLC37A3, ENSG00000219700, NUDT6, HLMR1, BCAN, NRP1, ENDOV,
CFAP96, SYPL1, STC2, PPIL3, MTCO3P47, RBM15-AS1, SPRED2, GNB1L, PPP3CC, CSKMT, DHH-AS1, IMMT, IRF2, ENSG00000267063, MRPL39, SERHL, MIR4425, SPCS2P1, ANKRD46, OSTCP1, ACVR2B, ENSG00000270839, TIAL1, RAB3GAP2, SAP18,
RASGRF1, CTDSP1, ZNF321P, IGLC2, ENSG00000226427, SLC39A13, ENSG00000261471, RNU6-520P, MASTL, IYD, ENSG00000249669, AL669970.2, FMNL1, DOK4, ENSG00000260328, BLOC1S4, SCAMP5, AC073657.1, MICALL2, CACNA1F, RNA5SP440, MIR5700, MAFF, TNFRSF11A, FDFT1,
MIR4716, BCL2L12, PHLPP1, ENSG00000100101, BAG2, LOC105372725, MEF2C-AS1, MIR5093, P4HA1, ZNF749, XRCC1, BBOF1, MTUS1, DMTN, NOC2L, FTSJ1, PIGX, ENSG00000272384, RN7SL387P, AC145423.2, BMERB1, IL5RA, AL591845.1, SSH1, ENSG00000278949,
AP1G1, RAD51B, ZNF789, UBFD1, ZNF304, FARS2, ALDH3A1, PHLDA1-AS1, LGALS4, TXNRD3, ENSG00000244627, TAF9, PPP1CC, TAAR4P, AL606537.1, CRTC3, AC131157.1, HSPB8, ENSG00000204791, ENSG00000264138, BLOC1S2, ENSG00000261611, AC233992.3, TNNC2, GPC6,
ENSG00000206549, AAMP, NDUFA6, CYP2T1P, CSGALNACT2, TMEM184A, FLYWCH2, VIM, C3orf62, ATXN7L3B, GUSB, RPL13P10, ULK3, ENSG00000264655, NCR1, OGFR, PFN4, AKAP11, USP39, AC012508.2, KRTDAP, ITIH4, PRDM4, JAK3, RUVBL1,
LSG1, LYSMD4, MT-TT, ZNF92, PXDN, TACC3, DDI2, ENSG00000260828, BRF1, PODNL1, NANOS3, TM4SF4, SNORA24, NYAP1, PDGFRB, HSD17B12, RPS26, AC135048.2, MMAB, ZNF471, SSBL5P, RN7SL113P, TTF2, JAML, DXO,
RNVU1-14, SRGAP1, ENSG00000273485, GJA3, TSLP, LRRC8C, ENSG00000280403, EIF1P4, CAP1, LSM7, ENSG00000224079, LINC01606, RRAGA, ZNF670-ZNF695, BCAP31, TBC1D10A, TTI1, SDR42E1, CENPO, ENSG00000266959, LINC01783, MCF2L, KITLG, RPS10P2, MAGOH,
PMS2CL, ENSG00000270330, TSEN15, PARPBP, BTBD18, PSMB5, LOC102723878, MFAP1, RND3, RN7SL263P, TIMELESS, PTPN1, TSPYL2, HBEGF, CCDC183, AC025283.2, ENSG00000244573, NUF2, PPFIA4, SF3A3, CDCA2, ZNF622, GPR137, EMSY-DT, UCKL1,
FITM2, ZNF646, SNORA74C-1, AP1G2, NCKAP5L, TMEM170A, RNY3, IRAK4, ENSG00000258656, ENSG00000237265, CPSF2, FANCI, MTREX, LACC1, C1GALT1C1L, MOCS3, ZNF747, AL671710.1, LOC105369167, MYO3A, ZNF491, BBOX1, FER, ENSG00000270259, CNNM2,
ATCAY, FAM9A, ZNF878, DPYS, ENSG00000264458, A1BG, PRR13, SUPT6H, HYLS1, TMEM198, TBC1D30, USP1, RN7SL521P, COX6C, RNF157-AS1, SCYL2, ENSG00000249096, ARL16, MIS18A, SH2D3A, ENSG00000253196, ZUP1, HP1BP3, LOC101927588, LOC646012,
ENSG00000254678, PHB2, SLC14A2, TIMCC, RND1, FASTKD5, MYO7A, PCSK6, S1PR1, NUFIP1, CD24, CYB5D1, SLC51A, MIR4512, ZMYND12, ENSG00000256083, PSMD2, BECN1, ENSG00000267022, TCAF1, USP27X, RNY3P16, IDS, TRIP12, TSPAN13,
CPNE2, ANO10, ADGRD2, RPL9P2, CAV2-DT, OPN1LW, MBNL3, ENSG00000236021, RPL11P4, ZNF100, VCF2, ENSG00000232630, CSAG4, OTULIN, DPP9, AEBP2, ENSG00000253086, LMNTD2-AS1, HIP1, OSMR, ENSG00000281162, DTX2, ECD, P3H4, CHD9,
ITGA1, MEIS2, FBXW4, RPS27AP8, LOC101928622, IGFBP2, MIR1244-2, FAM21EP, KLHL21, ENSG00000262633, VIRMA-DT, HCG25, RNASE11, ARHGAP27, DNAH11, ARHGAP21, ZNF586, AC005562.1, NIM1K, AC110769.2, LINC02846, POMT2, CARMIL3, RINT1, CCDC82,
GSTO1, CR559946.2, LINC02241, IGHV3-21, RPS6KB1, CCS, GPR39, CNTLN, DEFB132, CD70, RPL13A, DCTPP1, CACUL1, TGDS, TTC39A, AC008676.1, RPL15P11, FIG4, STOML2, CDIN1, YJU2B, OMA1, SYT16, EID2, RCHY1,
HMGN5, ERV3-1, RB1-DT, ENSG00000233871, ENSG00000254791, SAXO3, UGDH, HMSD, CEMIP, MRPS18B, RNU6-31P, ZNF136, RRP15, PPP1R16A, GLRX3, AL121772.3, DDX39A, PDK4, GSK3B-DT, ENSG00000260281, FXR2, EPHB3, SPON1, IQCC, SUB1,
BAHD1, FBXO3, DVL3, ERGIC2, TM4SF1, LOXL2, MIR155HG, ATP2A3, CLDN14-AS1, UBXN2B, PDCD2, AC067930.1, DOP1B, LINC00910, HAGH, ENSG00000275645, PITX1-AS1, PUM3, CARD8, DUSP23, AC079384.1, ATP6V0A1, PRDX4, TEF, RBKS,
ENSG00000263126, ENSG00000249898, ENSG00000262560, SEMA4C, ENSG00000270177, LAMTOR3, PMS2P3, NPRL3, ADARB1, ENSG00000227543, CEP68, ACOX3, ENSG00000273720, PCK2, EIF3E, NT5C3A, TBP, TOGARAM1, PACRGL, KRT18P55, PITHD1, ENSG00000230154, HSPA13, AC004803.1, DCDC1,
EPN2-AS1, RBBP9, RIT1, LBHD1, EXOC1, ZBTB9, UBE2N, USP16, PTRH1, NINJ2-AS1, CSAD, AC007881.2, ABHD11, PHAX, ERCC1, FGF14-IT1, TMEM198B, NOA1, ZFP69B, ENSG00000262434, GTF2A1, ENSG00000236514, CLEC4C, ZNF559, PURB,
TRAPPC11, DNAJB1, SS18, CBY1, ENSG00000231031, LINC03021, LINC01770, S100A4, LBX2, SAMD4B, MRPS33, ENSG00000269151, DIXDC1, RWDD2B, ENSG00000228404, DEAF1, LINC00261, ENSG00000254732, PUS3, TMEM43, LINC01409, ENSG00000225938, ENSG00000231881, HCST, PJA2,
MSMP, SMAD4, LRRC23, ANKRD30BL, COMMD2, PUF60, ADAD2, DNM1L, ABCB9, GCA, AC091045.1, LRRC45, MRPL36, BRIX1, CRHR1, CENPP, SNORD13, CCDC124, NR4A3, CFAP298, ENSG00000272525, WAPL, COASY, TRIM52, AC108488.1,
MIR128-1, CTDP1, PCSK1N, CPNE5, POLR1HASP, TARBP2, FAM222A, HERC4, ENSG00000227376, PLD6, LTC4S, EIF1B, ENSG00000238063, HTR1A, CYP46A1, SLC12A5, CCT6A, ZNF702P, MB21D2, RC3H1-DT, MRPS22, GAL3ST4, MIR6077, PRP4K, PIGV,
PRICKLE4, ENSG00000236200, ENSG00000282886, RPL27, TTC41P, SMAD2, CASD1, PRDX1, MED17, ZC3HAV1, CD44, APOBEC3D, AC079793.1, RNU6-1029P, ASXL2, LGALS8, ARHGAP33, AL031274.1, LOC124903031, PDE4DIP, CZIB-DT, ICAM4-AS1, CCNH, MIR7150, RNU6-400P,
MICA, HOOK2, HPS4, ANKRD50, HAUS1, PROCR, ENSG00000234773, FBXO36, AC013565.3, LSM10, AKAP1, ANAPC4, AZI2, MTM1, FBXW2, MIR6753, VIRMA, BAG1, ZNF714, TBX10, GSKIP, CSTF2T, OSCAR, KDM2A, AC012313.9,
LARS2, MED28, MAP3K20, CAMK1, AL080276.2, XPO6, ARFRP1, ENSG00000261348, LIN52, CASP8, AP2M1, PRSS30P, PAM, ENSG00000258090, SLC38A7, TYROBP, GRN, SERPINE1, SLMAP, CXXC5, LRRC63, FAM20B, ZMYM5, CDON, ISG20,
UBE2F-SCLY, DENND4C, CRY1, NDUFV2, ADD3-AS1, QSER1, AC007014.2, AC011509.1, NSMCE4A, ERAP1, TAMM41, ZNF442, GDF11, AOC4P, ZBTB20-AS3, PUS1, MAP1LC3B, MAP6D1, ADPRS, SLC26A4, TMEM14C, SNHG29, CLTA, MTOR, ENSG00000237953,
UGT2B11, KCTD16, ZNF281, PCMTD1, FZR1, TNFRSF17, LINC01273, PINK1, ENSG00000261067, PET117, NFATC1, POLQ, PRR14L, AC023137.1, GEMIN2, ZNF34, VWA3B, FTSJ3, ENSG00000241464, WBP2, HNRNPH1, CCNB1IP1, AC132872.1, TACO1, DLGAP4,
SEPTIN9-DT, SOS1, ZPBP2, SLC66A1, WASHC4, TCF3, GCN1, SCLY, ENSG00000246334, PRR23B, MTDHP1, ZNF266, CBR3-AS1, PKIG, MT-TA, C5orf24, GLO1, ELOC, LDHC, MAPRE2, H2AC7, ENSG00000237082, MOB1A, ATP6V0E2, AFAP1-AS1,
SURF6, ZNF606, SF3B2, ENSG00000282682, HEATR1, FKRP, ENSG00000159712, ENSG00000270136, RUNX2, RALGDS, MIR454, PABPN1, DUSP12, AC020978.7, SLC7A11-AS1, LOC101929270, NEO1, DRC2, ENSG00000254635, ENSG00000230832, RASL10A, H2BC10, PPP1R16B, NFKB2, FERMT3,
ZNF860, ZYX, LOC100505985, AC011676.1, LOC729532, AR, ADPGK-AS1, SNORD11, RPL14, CHMP5, MEX3A, WDR11, SYTL3, TPP2, AL137802.2, FBH1, ZNF791, CCDC17, ENSG00000241489, ENSG00000262772, HOXB4, EVA1B, CDNF, MFSD2A, ANXA4,
LRFN4, ENSG00000271727, AC062015.1, NUDCD2, OVCA2, ENSG00000229947, FRG1-DT, HMGA1, MVB12A, NCK1-DT, AC012368.2, MOK, CPNE9, LOC124904631, AC012306.2, ZDHHC13, FGF13-AS1, HADH, FGD5-AS1, EPCIP-AS1, LARS1, MAN2B1, BLMH, F3, RNA5SP463,
MSX2, ENSG00000272772, MIR7155, MACROH2A1, ANKRD13A, ZNF876P, ENSG00000225138, SLC39A8, ENSG00000271214, AC092720.1, ENSG00000203441, ENSG00000186076, MAP7, ENSG00000215734, MAD2L2, F9, ABHD16B, FAM219B, AASS, HSD17B2, ENSG00000279048, HAUS3, SLC75A1, LOC105371597, AP4E1,
NXNL2, ENSG00000177418, ZNF286A, TFDP2, CDK11B, ATP5MFP1, ENSG00000227508, KLF7, ENSG00000260430, C6orf52, TMEM11, ENSG00000242992, FGFR4, ZBTB1, GPRC5D-AS1, MTERF1, DDHD1, ZNF44, ARPP19, TRIM46, RN7SKP37, C21orf58, CAV2, RIBC2, AL158055.1,
CTNNBL1, CIBAR1, TOM1, CNN1, ZNF599, AL034374.1, TEPSIN, BPIFB9P, RABAC1, XAB2, LRRC47, ZNF410, CD36, PPP2R5CP, CLP1, NSUN6, ZDHHC6, AL353708.1, FERMT2, SLC6A8, RIOK3, C8orf44, ACLY, GRK4, GNL3LP1,
RBM15, LOC105376805, ENSG00000244153, FANCE, GINS3, GAS2L1, ABCC9, LSR, PAX9, LGALS12, RCC1L, DAGLB, ERFE, PSME3IP1, ST13, ATP6V1G2, TCTA, FOXF1, RNF114, ZBED3-AS1, ZNF623, CHCHD4, AC007663.3, KRT15, ATPAF2,
NAA20, CD74, MT-TG, AL021707.8, FAM193B, DVL1, CCDC107, RNU6-193P, BCL2L13, LAMP1, APEX1, PAQR6, PEA15, UGDH-AS1, MND1, SLC25A35, UGT2B7, ZMIZ2, AC093459.1, AC027682.5, LOC105373888, THAP7-AS1, PIANP, ENSG00000122043, TRPS1,
RAPH1, ENSG00000279394, ENSG00000255057, PDK1, CXCR6, BCKDHB, SH3BGR, LNP1, E2F5, ANKRD36, MIR7974, MIR567, ENSG00000279663, FAM78B, AL023881.1, FAM117A, ZNF585A, CUL1, POU3F1, ENSG00000230438, COP1, BPIFB2, TAFAZZIN, ENSG00000180385, CNOT4,
PTCD3, BOD1L1, NNMT, AC135050.6, ENSG00000144785, ZNF526, CWC25, PEDS1, ATP9B, TMEM150A, YWHAG, TTC19, PARS2, LMBRD1, FHL1P1, RNU6-745P, SLC71A3P, PSMA8, TRIM35, AQR, TNKS, ELAPOR1, PAAF1, UTP11, HSPB7,
JKAMP, RXRB, MAOA, ENO2, ARL14EP, NAA60, ZNF546, TPST2, ENSG00000240180, DAO, RHOQ, C1QTNF6, ENSG00000248503, OSBPL3, H3C1, ENSG00000232104, MIR6794, AL732437.1, LOC105369728, ENSG00000275348, AC121761.2, ENSG00000229485, SAT2, LRRC72, LAPTM4A,
MIR191, LOC643381, SNORA57, AC097532.2, RN7SL88P, MELTF, SYS1, RAB30-DT, LOC100128770, ALDH8A1, DGKQ, AL138762.1, ENSG00000215871, TMEM128, TLE1-DT, LIME1, AURKB, SPRY2, YAP1, MT-TC, GNL3L, ZNF560, SNORD101, ENSG00000276530, ENSG00000255257,
ENSG00000216813, SNX29, HSF4, ENSG00000154874, IL11RA, PPIH, ZBED5-AS1, UBTD1, MIPEP, ZNF22-AS1, TMEM101, RAD51D, TMEM216, MIR27A, UQCRC2, UTRN, EXO1, RIF1, MYL6, AZU1, DCAF8, MXI1, FKBPL, GPALPP1, ENSG00000259346,
CIMAP1B, DIS3L2, RPS19P1, ZNF792, INSIG1, RBM26-AS1, IL18, RSRC1, ENSG00000225975, AIP, SLC36A4, ENSG00000257052, ATP1B3, GLUD1, FHIP1B, MLF2, BRCA2, PALM, H3-5, ZNF630, BCDIN3D, GPR55, KILH, TAF6L, PENK-AS1,
AP000894.4, LINC02154, ADAM17, H4C5, CABIN1, ATP6V0CP3, BAZ2A, ATP2A1-AS1, PEX11B, SHARPIN, TXNDC12, SUPT20H, PDIA5, ZCCHC7, H2AZ1, ENSG00000251605, BLCAP, ZNF518A, RFESD, HECTD3, ENSG00000223478, AC092941.2, IFRD2, KCNQ2, MAPKAP1,
MMP14, SNORD92, CYP2F1, RERG, PLEKHH3, DNASE2B, RNU12, LINC02055, COQ5, CHD3, ENSG00000265179, LOH12CR2, RNU6-467P, OAT, NBPF8, TMEM35B, TPRG1L, ENSG00000145075, AC016773.1, PGS1, PRPF4, HAL, PDP2, ENSG00000260148, ENSG00000226564,
GSTCD, ENSG00000279533, EPB41L4A, TSPAN1, STAB1, RERE, NAPSB, PAIP2, KMT2C, CD151, CCDC138, SNORA78, TNFRSF8, DDX11L5, ENSG00000240652, PCM1, HYKK, RAP1GAP, MDH2, ZNFX1, DNAJC2, ERRFI1, SELENOI, BIVM, EFNA3,
METTL4, TATDN2, C18orf54, PPP1R26P1, LINC00200, DPH2, HMGXB4, CHUK, RNU6-1205P, ZNF141, TRIP10, EOMES, PRPF31, ZNF274, GAREM2, TMEM140, AL161772.1, ENSG00000268400, STEAP2, PHYHD1, UPK1B, TSPYL5, ECSIT, RPL21P114, CYFIP2,
RNF113A, DNMT3A, SKIL, TBC1D31, TRIB3, RTCA, BLOC1S5, CETN3, PLP2, SNORD60, CLMB, OASL, SIL1, BRWD3, MGAT4B, PRKCZ-DT, VPS26B, ZNF551, ZNF143, MARCHF3, SIRT7, RGL2, ENSG00000279900, ELL, STIL,
XBP1, ABI1, CDC123, ARFGEF2, STUB1, UBE3C, AMD1, MT-TN, DTL, ACO2, TFF1, BCL2, DHODH, ZKSCAN2, ZNF669, DYNLT2B, PIERCE2, EXOC2, SMARCAL1, DAB2IP, DHRS7B, APOC2, ENSG00000256030, MOSPD3, AL160313.1,
C2CD2, NDFIP2-AS1, C10orf143, FAM217B, SMG5, MED6, RPS15AP29, RPL24P5, ENSG00000278050, AC008555.3, FAM9C, APOBEC3F, GXYLT1P7, BZW1, ZMYM4, ZKSCAN7, ENSG00000256377, H3C12, LINC03123, LPIN1, DRG1, HCP5, PARG, ENSG00000232912, ENSG00000224505,
ZNF765, AL445237.1, CHMP2A, PAXBP1, RPL9P24, C5orf22, ZNF569, PSMC6, TRAPPC2L, CALU, EFNB1, RBM33, GTF2H1, KIAA1191, DSE, BRD3OS, SFT2D2, CDK16, SYCP1, TMEM231, ENSG00000279576, ENSG00000235113, SUGCT, TCF4, SRRM2-AS1,
ENSG00000276805, HIVEP3, AL136982.7, RNU6-1276P, LRIG1, ENSG00000258790, GOLGA8B, TRPV2, ACTR5, H3P1, ZNF37BP, RNVU1-6, AC025766.1, PDIA3, ENSG00000250576, ENSG00000283151, TRIM36, STMP1, EBAG9, ZNF160, HIF1A, ISCA1, FGD4, H3-3B, QARS1,
PRECSIT, MROH6, XRCC4, SMARCAD1-DT, LOC102723701, ENSG00000280132, MBTPS2, GFM1, FIZ1, LOC100505774, AL596094.1, ENSG00000176700, RBIS, SCAMP3, MOB2, ENSG00000230092, AFTPH, LOC124900414, PPARD, MRPL1, SLC35E3, TRIM45, ENSG00000234678, SAR1A, TAB2,
MED26, SLC6A6, EMC1, SART3, DYNC2H1, COL18A1, SPIDR, FOXI1, FRY, NRSN2, AC016526.4, USP10, SLC2A9, CKAP2, TCF15, CYP2A7, ZNF724, BRD7, RPL7AP60, CCZ1P1, ZBTB33, GLIPR1L1, LOC105379327, MIR4437, AC055811.3,
KCNN2, KCNQ1OT1, ESCO2, ZNF134, MSL2, INO80, TAF8, LINC00391, PPP1R12C, CEROX1, CTRL, ENSG00000278237, MZB1, GALK1, WIPF1-AS1, ENSG00000258568, ENSG00000250939, AL162171.1, ATP13A4, ENSG00000214289, VASH1, CCDC144NL, TMEM225B, FUBP1, NPTX2,
ENSG00000225008, RARB, GART, TRAK1, CBS, RN7SL1, ELL3, NCR3LG1, ARHGEF7-AS2, ENSG00000220583, MAST1, ING1, ENSG00000239511, MRPL53, CPED1, LOC100422225, MAN2A2, CDO1, AKNAD1, ENSG00000237888, TMEM87A, PLEKHA8P1, SH3PXD2A, PIN4, CTBP1-AS,
ENSG00000250770, GNB1-DT, PINX1, CALHM4, YTHDF1, GOT2, PVR, CSNK1G1, CCDC33, EWSR1, HS3ST3B1, ZBED3, ENSG00000279491, UHRF1, ITPRIPL2, ENSG00000247317, MRPL12, IFT22, MBOAT2, AL355001.2, KLHL20, ENSG00000273025, LOC100418888, ENSG00000255581, ENSG00000264714,
BLTP2, TVP23CP3, SPACA5, TMEM222, MIR4795, AC022001.2, ENSG00000238123, ATP8B2, MARK4, AL136309.4, ABR, WRAP53, FKBP5, CLDN12, UPF3B, OIP5, ENSG00000226330, AC010401.1, AP000879.2, KPNA5, PPP1CA, ZMYND10, MMD, DNAJA1, HP,
AC008686.1, DLL4, CREBBP, AC074183.1, LOC101928994, NRM, ATAD3B, BAG5, AC096920.1, CPNE3, AL645608.8, COQ3, ERLIN1, POLR2B, LINC01547, AC021549.1, U2AF1L4, MSH4, ENSG00000280291, CDCA3, PLEKHM1P1, DDRGK1, ENSG00000254367, ANAPC13, MTHFD2,
AL161421.1, GTF3C6, DAGLA, ZCWPW1, BAIAP3, ZFP1, RAB23, HINFP, DCAKD, SAA4, AC244517.11, UNK, ARL8B, ENSG00000273908, SUFU, C10orf88B, LMAN2, UROC1, CEBPZOS, LOC101927020, GPER1, RAB1A, MGA, PDIA4, TRNP1,
SERPINA7, ARL15, RNF216, FAS, ENSG00000259854, CSTF3, ATP5PDP1, DDX51, CENPC, AC008734.2, LINC02851, METAP2, POLR1H, SPART, LINC01285, ZNF701, RPF1, HCG4P8, RAC3, ZBTB18, MCAT, PALD1, CTNNB1, RABGEF1, LINC02936,
AC026124.2, GGNBP2, ZNF56P, ENSG00000111671, ENSG00000258325, FNTA, HPSE2, ENSG00000249319, BRME1, ENSG00000177173, ATP6V1A, ANKRD26, TAF15, CDK18, UCHL3, AC011747.2, GLIS2, CROCCP3, ENSG00000240132, HMBS, DCLRE1C, ENSG00000280231, SUPV3L1, NRF1, BZW1-AS1,
PHF5A, HPCA, STAR, OXA1L-DT, PTGFRN, TAP2, DENND5A, SIN3B, CDKN1C, HLA-DQA1, LDHA, RPL31P22, BABAM2, ZNF408, EGLN2, ENSG00000224647, GOLGA2, MEGF10, RBPJL, RPL23AP62, BTBD6, HSBP1, MIA2, SNORD25, RNU6-857P,
EVI5L, INPP5B, DECR2, ICAM3, GNPAT, FGFR1OP2, MIR210, ZNF417, TUFT1, TRIO, ENSG00000267228, C6orf136, SAMM50, ELOVL2-AS1, PSMD5, DKK2-AS2, RPUSD4, ZGRF1, RILP, ROPN1L, FZD9, ANKRD1, CEP83-DT, WWP2, AL451042.1,
TMEM38A, GPBP1L1, GRAMD4, DTX3L, COMMD10, NKX1-2, NSUN4, CFAP20DC, MAN1A2, RNA5SP357, ENSG00000218596, ENSG00000257097, ENSG00000224092, SERPINB9, BCAT1, WNT7B, ENSG00000264435, RAPGEF6, KLF2-DT, ZDHHC5, NOP2, RPS2P17, HBP1, PDE7A, ENSG00000255663,
LINC00972, LIPH, ZNF671, MAJIN, ARPIN, NCOR1, NOL4L, CD93, SNX19, INTU, ABL1, EVX1-AS, WDR5B-DT, ENSG00000279329, CLPP, TUBA4A, GPT2, HNRNPA1, MICAL1, RNU6ATAC, TOMM7, THADA, CASC11, CYB561, GULP1,
CCDC191, AL731563.2, H2BC6, MTRES1, ENSG00000218902, ENSG00000228897, WIPF1, RASGRP4, SH3BGRL2, ENSG00000224463, AC015853.2, RFX2, ZNF358, TOE1, ENSG00000236269, BAG3, TEX28, ASF1A, POU5F1, IGFBP3, KIF11, DROSHA, ZPLD2P, SP1, EVI5,
U47924.2, ENSG00000228218, AGFG2, FOS, MYG1, PUM1, ENSG00000260892, FBXO8, MLX, PCNT, RBM8A, GSDME, DDX59-AS1, EEF1G, ENSG00000225727, ENSG00000232970, ARMC7, ENSG00000231466, ANKRD55, BTD, PELI1, TMPRSS12, RAB11FIP1, FGR, REPS1,
SP100, AL356966.1, ENSG00000270243, PPIP5K2, IL12RB2, ENSG00000278922, ENSG00000240875, MSH6, AC027097.2, LBH, RNA5SP528, PICALM, FAM167A, ENSG00000226507, ENSG00000272931, AC007221.1, AC108681.1, LINC02577, ENSG00000253133, ELP4, HSD17B1, SERPINA3, HACL2, SUPT4H1, POGLUT2,
USP14, SGO1, TCIRG1, CHMP1B2P, MYL9, DAAM1, EYS, FBXL15, IGDCC4, BAIAP2, AC136475.7, B4GALNT4, CCDC116, ALG11, BTAF1, ADGRB3, ENSG00000242687, PROC, ODAD3, MFSD1, ENSG00000227262, NAV2, GOSR1, TUSC3, ST8SIA4,
ENSG00000266997, NRG2, CDC73, CYP4F12, CDCA8, TPPP3, UBXN4, DENND4B, SUMO2, LNCATV, ZNF207, PPP1R3C, ACP1, LENG8, EIF3I, NDRG3, GAPVD1, TENT5C-DT, HEXIM2, AC010542.5, HTT-AS, TSPAN33, ZNF577, GANAB, USE1,
PIGW, HSD17B14, PIGT, SLFN11, KLHL4, CT70, DKK1, OSBP2, TMEM116, TMEM268, PIWIL4, UBAC2-AS1, NOS2, TMEM167B-DT, UBAP2, GTPBP2, PFKFB3, AL157888.1, UBR5, ZNF691, CCDC39-AS1, WDR76, MIR9-3HG, LRRC41, HMGB3P27,
TPT1, ENSG00000273084, F8, MON1B, MRPS31, GRB14, SCARF1, RBM20, MIR1225, MIR34AHG, RAN, HAR1B, SH3BP4, ZFP2, ENSG00000280194, LINC02015, TRAPPC6A, RPRD2, CLSPN, ATF6, MTFR2, AC067930.3, SMTN, RIOX1, BCL2A1,
SPC25, CENPQ, ATP5PB, RBL1, C16orf54, P4HB, ZAR1L, MTCL1, SELENBP1, ABCA3, PDHX, SNORD84, DNAH14, AC013394.1, ZNF485, NHLRC1, SHISA5, ENSG00000258114, ENSG00000272273, ZNF318, BTBD7, TEX22, DPH6, CEP162, TNFAIP1,
GJB1, TMEM201, BCRP3, ZNF212, MLNR, TUFM, NATD1, DYRK4, DIRAS3, FAM111B, AC093281.1, KIF3A, MEMO1, ENSG00000267322, EVA1A-AS, MARCHF7, ENSG00000267140, H2AX, TBL2, ENSG00000283010, REEP3, NMB, MYADML2, SLC52A2, CCDC144A,
HS1BP3-IT1, SYNC, KBTBD6, KALRN, PNISR, NAA15, OLMALINC, TTYH1, LNCOC1, ARF5, ENSG00000220986, RFXANK, HINT1, ACSM1, CCDC90B, AC103591.3, FAM222B, ZFYVE19, AL353604.1, LDHB, TNFRSF25, HEXA, TMEM209, ENSG00000273259, ENSG00000251435,
SRP9, STAG1, RHBDD2, TRIM16, MIR7850, NACA2, HUS1, RPS4X, ABCC5, NXT2, IRF7, EIF5B, ATP1A1, ZNF774, ENSG00000227001, ALB, MSH5, SLC25A15, ALDH1A2, ZNF443, TRAJ22, SCAF1, NR1H4, LOC124902923, PIGP,
LOC105376292, TCTN1, ENSG00000258685, MXRA8, PIP4K2B, M6PR, NOB1, KMO, RGS12, SNRPA1, HEBP2, PUS10, TRIM7, AC112220.2, VSIG10, NOD1, MPLKIP, FBF1, SF1, DRC3, FEM1A, ITGB1, IFT80, FPGT, CHTOP,
SMU1, DHRS9, RNVU1-2A, ITM2B, DCPS, AL357033.3, GPN1, SHISA9, COPB2, CYP7B1, ENSG00000280238, SGMS1, ENSG00000216307, IL1R2, CSNK1A1, ZNF189, VPS50, ENSG00000213443, UNC50, AP002893.1, GOLGA5, DCAF11, ENSG00000120341, RPS11, ENSG00000257954,
TAPBPL, MTCH2, NDUFB6, NLRX1, VOPP1, BANP, TAPT1, TALDO1, GPR199P, MXD4, VPS11, EDEM3, MATN2, CEP83, ANGEL2, AC091614.1, ZNF611, LRP6, ETV5, ENSG00000231711, DTNB, ENSG00000198277, ZAR1, ENO1-AS1, C14orf93,
ENSG00000262539, ENSG00000254973, H4C12, ZBTB49, NUP42, SUMO3, PSMA3, TNFSF13B, EIF3M, NLE1, PSCA, ACOT6, DDX60L, UBB, Z93930.3, L2HGDH, CARMIL1, SLC35A1, RTN2, REXO1, JADE2, COQ9, PDE8A, KIF18A, ENSG00000257433,
NAMPT, TOR1B, CHST12, COQ8B, AC004917.1, ZNF829, SULT6B1, MARVELD1, ZRSR2, EXOSC5, CCNE1, ENSG00000256913, OLA1, KLHL42, NR2F1-AS1, MTMR2, LINC00339, VESTAR, COX17, TAB1, DPYSL2, MARK2, ZGPAT, KIFC2, PPP1R3E,
MIR153-1, SEMA4A, ENSG00000258474, AL445685.1, HCG18, CFAP54, RPL7AP26, ENSG00000273049, C1QTNF12, ENSG00000236540, N4BP2L2, LILRB3, TSPOAP1-AS1, TRIM5, CLASRP, AC106873.1, ADAT1, MAST3, GPKOW, IRF6, EIF4A2, IER3IP1, UBXN2A, SHH, BTG3,
HIGD2B, FXN, NCOA3, STOX1, AP001172.2, C12orf75, EIF2D, MIR320A, PRSS22, SYNGR4, GASK1B-AS1, HDGFL2, FAM13A, ACSS2, RBM48, ANKRA2, ENSG00000270673, SIRT3, TUFMP1, ICA1L, AL138966.2, FAM234B, GPR176, ELF1, RNU5E-4P,
RPL34-DT, ENSG00000244286, ZAP70, ATG16L2, CD6, ZNF695, IL17C, RAB3IL1, ZNF572, AC079313.2, TMEM87B, RNU6-1332P, HIF1A-AS3, MRPS21, LINC00336, PPP1R3G, ANO6, RAB5C, ZNF430, TRAF5, HRAS, ZNF341, C19orf44, AP001107.3, ENSG00000257878,
TFG, BBC3, GYS1, AC091962.1, HSPA9, VPS33A, LOC100288637, SLC51B, LIN37, TPM3P9, RPL3L, LOC101929488, NUDT18, ENSG00000258256, RNU4ATAC18P, ENSG00000279940, MRPS35, ZNF692, SLC35A5, DAZAP1, ENTPD6, HIF1AN, IDUA, C1orf122, ARAF,
GLUL, FMC1, ACHE, USP21, LRRIQ3, AC007114.2, C17orf114, AL157400.3, STX5-DT, ZFR, CCNI, TYK2, ENSG00000265818, RNASEK-C17orf49, SNX8, INGX, ZNHIT3, FDPSP3, RBMXL2, AKR1C4, LAMA5, ENSG00000282413, ANKRD33BP1, RDH11, ENSG00000269968,
RPL31, DHX33, AL160004.1, ERMN, HIGD2A, IVNS1ABP, USP4, PPP1R12A, NCOA2, MYO10, SFXN1, FAIM2, MECOM, TBC1D13, FAM3C, GPATCH2, NTAQ1, SPAG9, SMOC1, PRDM13, AGPAT2, PTCH2, DMBX1, ZNF672, FAT4,
LARP4, SMCR5, WDR62, SEC23IP, HNRNPDL, UBL5, CRACR2B, PRH1-PRR4, SYNM, ENSG00000259685, VPS37C, SPINK9, CLASP2, ENSG00000255198, RBCK1, PPL, MMUT, CTH, TM7SF3, ENSG00000253683, PSMB8-AS1, NALT1, KCNMB3, KBTBD8, LOC124900560,
ENSG00000254593, THUMPD3-AS1, PLAG1P1, MIR4655, RPL6, NKIRAS1, ENSG00000233275, AC099343.2, PELI3, CEP164, ENSG00000267938, ZNF337, TRAPPC1, ERCC6L2-AS1, ZNF398, RPL10L, PRR23A, GALNT9, ENSG00000265293, MID1, TMED10, METTL16, PYCR1, ENSG00000235910, TERF2,
GCLC, HRCT1, SNRPC, AC098850.2, CSTPP1, EZHIP, VAC14, FAM178B, CDIP1, PIK3CB, SMPD1, HAX1, ENSG00000223734, ZFP64, ZNF280D, CHSY1, PDHA1, DGKD, IFNGR2, TMEM82, GTF3A, FAM138D, WNK4, RASAL2-AS1, TBKBP1,
FAUP4, AC005291.2, RPL5, C1GALT1C1, ENSG00000186854, CYP17A1, ZNF320, CFDP1, RGS16, AL355075.4, USP3, SLCO2B1, SLBP, RNU7-193P, H2AC16, SPOPL, CANT1, PDZD9, ABHD18, PAFAH1B1, BAX, PXMP2, SNRNP27, UBTF, MMP7,
PYGL, GPAT3, STYK1, TEX38, PCDH10, TAT-AS1, ENSG00000269032, ZNF239, SENP8, ENSG00000255921, ENTPD2, TIGD1, VN1R64P, WASHC3, ZNF254, ENSG00000267370, CDKN2C, ENSG00000242849, NDUFB10, H2AC8, RNVU1-31, RAD9A, PRKCH, LINC00922, GLOD5,
NOC2LP1, GATAD2B, ENSG00000230091, A2M, CDK8, ENSG00000260714, BSG, SLK, RMDN2, DMKN, TFAP2C, AL512625.2, ENSG00000111780, AL358472.4, FSCN1, PSMC6P2, SLC27A5, POLRMT, SUZ12, BATF3, FYN, LINC02980, FAM187A, ENSG00000260537, ATP13A1,
ANXA5, WTAP, GNAS, FERMT1, MIR6865, ENSG00000279227, ENSG00000213204, MRPS16, IFIT1, AC099541.1, YIPF2, AC015912.3, SYVN1, PGRMC2, SNHG1, LINC01849, MRTFB, TCEAL1, PGF, RAB14, TMEM266-AS1, ZNF608, PDCL, CDCA5, AKIRIN1,
GIN1, TMEM63C, TAF12, CLCN4, ENSG00000233437, DCAF12, METTL13, USP48, PFDN4P1, DCP2, AC022405.1, INKA2, DNAJB12, TIMM22, IREB2, PSTPIP1, RPL23AP7, CDC42SE2, RNA5SP80, RSPO3, GNAI3, PDCD7, AC145285.6, CNTD1, ENSG00000227406,
UAP1L1, UBE2L6, DDX11, ENSG00000273734, EHMT1, STAT2, LOC101928053, TF, ZNF620, MDN1, RNU6-287P, ENSG00000280254, ITGA7, AL049597.2, RNA5SP117, TCOF1, PIP5KL1, LINC02848, AFDN, SSR2, AC130324.1, ADGRG3, ANXA7, DAPP1, ERVK3-1,
TMPRSS4, CYB5R2, ENSG00000223473, SYMPK, GK2, C4orf46, PMS1, GAS2L3, RNU6-643P, TAX1BP3, MCTS1, ZNF143-AS1, SHBG, AC009812.1, CYP4V2, AL442128.2, ZSCAN26, AC104472.1, CDKN3, LINC01978, AL132712.1, XKR9, ADTRP, PYDC1, UGT2B10,
AC110769.1, RNF19B, ENSG00000254762, AC073389.1, MYL12A, SETD9, ZBTB10, SLC25A28, AP2B1, TIPIN, ENSG00000260290, MIR4522, ENSG00000184844, AC084262.1, MID1IP1, AC005696.1, ENSG00000144455, ENC1, FAAH2, NCBP2, PRKCB, RALBP1, IWS1, FAM43A, HIRIP3,
ENSG00000254502, TSPOAP1, SNAPC3, HELZ2, SATB2, GFUS, AC026458.2, PTPRA, MRPL35, ENSG00000279422, MST1R, TKTL1, BPNT2, MIR34C, GNAL, CHMP1AP1, TENT5D, DYNC1LI2-DT, MED27, CPEB4, RN7SKP288, RNU1-67P, EP300, UBR7, ENSG00000268163,
TAF2, ENSG00000263212, LSM1, NLRC3, AC092143.2, ENSG00000228146, CTNNA1-AS1, KRT17, CFL2, NDUFB5, BORA, GLRX5, ENSG00000225914, USP42, RPL41, RPL18AP6, ZPR1, STRIP1, MIB2, SEC61G, IL16, AP4M1, ENSG00000265008, AC129510.2, RAB11A,
KNSTRN, NUP62CL, SEPTIN1, TRIM39, LRRC8D, MDS2, NHSL3, SF3A1, ENSG00000272259, ZMPSTE24, ENSG00000255326, KCTD15, FOXD4L1, NAGK, UXT-AS1, PTPRO, CEP112, LINC01003, LOC100287808, CCDC159, EMC8, MIR3155A, EEPD1, PDCD5, TMEM185B,
NAP1L5, ENSG00000234159, IRF1, SELENOOLP, MINAR1, AC103702.1, TIMM13, ENSG00000234784, TGFBR3L, CDK5R1, GPX1, AL020997.2, APEH, TFPI2, WWTR1-AS1, AC008735.2, ELAVL1, IKZF2, ZNF202, WDR1, CREB3L2, SOCS3-DT, NUBP2, ENSG00000231503, ZNF446,
PROSER1, NVL, PTBP3, YTHDF3, ENSG00000231154, ZNF512B, GNLY, ENSG00000228015, SMC5, BACH2, WNT2B, PLEKHA2, TUBB8P7, NCBP3, ENSG00000219986, PACS1, FRA10AC1, ENSG00000261459, LINC00309, CBLC, OCLN, RASGRP1, RCC1, ZIC2, ZNF655,
LOC283683, STX2, ENSG00000272888, PTBP1, MAP3K14, TRGV1, MFGE8, ITIH5, POLD3, PDK2, ZNF786, POLR3D, TMEM126A, RMC1, ZFAND6, YIPF3, CCDC162P, RNA5S17, RIMOC1, ENSG00000276089, RNA5SP493, ATP6V1B1-AS1, ANKZF1, IPMK, KCTD11,
GALNT13, PRKDC, KCNQ4, AL135818.2, PRDM15, TRIM44, NR4A2, PANK2, CCDC187, FKBP3, AL732292.2, IGSF23, CLUH, M1AP, NDUFS8, FGF2, RUNDC3B, SEPHS2, THAP10, FOXN2, AL137779.1, YWHAQ, GNB1, SLC60A2, ENSG00000252045,
ITGA4, C2orf92, ZNF12, REV3L, DRG2, KCNK1, MSRB1, MT1H, MAGI2-AS3, CWF19L2, HSPBAP1P1, FURIN, HLA-DQB1-AS1, STAU2-AS1, AL138895.1, TAF1B, RORA-AS1, PHKB, ENSG00000252200, TSR1, KCNAB1, NQO1, ENSG00000272145, ACAP3, SLC28A1,
RNY4P10, LOC107985020, USP8, RNU1-5P, ENSG00000273007, AC092675.2, EBLN3P, LINC00837, BRI3BP, IRS1, PTPN4, NREP, COX18, MIR6081, GPR176-DT, LINC00847, CCDC83, ENSG00000267475, ENSG00000261645, BTBD10, ANKFY1, UQCRC1, KLHDC1, PDE7B, ENSG00000245910
